# acetyl-CoA metabolic process

Organism: Macaca mulatta
Source: Gene Ontology annotations
Aspect: biological process
Evidence codes: IBA biological aspect of ancestor; IEA electronic annotation

The chemical reactions and pathways involving acetyl-CoA, a derivative of coenzyme A in which the sulfhydryl group is acetylated; it is a metabolite derived from several pathways (e.g. glycolysis, fatty acid oxidation, amino-acid catabolism) and is further metabolized by the tricarboxylic acid cycle. It is a key intermediate in lipid and terpenoid biosynthesis.

Genes annotated directly (5):
- ACACA (acetyl-CoA carboxylase alpha): involved in, IEA
- ACACB (acetyl-CoA carboxylase beta): involved in, IEA
- ACOT12 (acyl-CoA thioesterase 12): involved in, IBA
- HMGCS1 (3-hydroxy-3-methylglutaryl-CoA synthase 1): involved in, IBA; IEA
- HMGCS2 (3-hydroxy-3-methylglutaryl-CoA synthase 2): involved in, IBA; IEA

Further genes annotated to more specific terms (17):
- PDHA2 (pyruvate dehydrogenase E1 subunit alpha 2)
- NUDT7 (nudix hydrolase 7)
- PMVK (phosphomevalonate kinase)
- MVD (mevalonate diphosphate decarboxylase)
- PDHB (pyruvate dehydrogenase E1 subunit beta)
- DIP2A (disco interacting protein 2 homolog A)
- PDHX (pyruvate dehydrogenase complex component X)
- PPCS (phosphopantothenoylcysteine synthetase)
- DLD (dihydrolipoamide dehydrogenase)
- ACSS1 (acyl-CoA synthetase short chain family member 1)
- F7CRT4
- ACSS2 (acyl-CoA synthetase short chain family member 2)
- DLAT (dihydrolipoamide S-acetyltransferase)
- ACLY (ATP citrate lyase)
- PDHA1 (pyruvate dehydrogenase E1 subunit alpha 1)
- HMGCR (3-hydroxy-3-methylglutaryl-CoA reductase)
- MVK (mevalonate kinase)

Identifier: GO:0006084
Synonyms: acetyl coenzyme A metabolic process; acetyl coenzyme A metabolism; acetyl-CoA metabolism
Parent terms: is a acyl-CoA metabolic process
Child terms with annotated genes: acetyl-CoA biosynthetic process (12); isopentenyl diphosphate biosynthetic process, mevalonate pathway (5); acetyl-CoA catabolic process (1)
